Organism: Rattus norvegicus
Source: Gene Ontology annotations
Aspect: biological process
Evidence codes: IEA electronic annotation; IEP expression pattern; ISO sequence orthology

Genes annotated directly (7):
- Akr1c3 (aldo-keto reductase family 1, member C3): involved in, ISO
- Tnc (tenascin C): involved in, IEP PMID:10502285
- Ptgdr (prostaglandin D2 receptor): acts upstream of or within, ISO | involved in, ISO
- Ptgdrl1 (prostaglandin D2 receptor-like 1): acts upstream of or within, ISO | involved in, ISO
- Akr1c2 (aldo-keto reductase family 1, member C2): involved in, ISO
- Ankrd13c (ankyrin repeat domain 13C): involved in, IEA; ISO
- Ptgfr (prostaglandin F receptor): involved in, IEA; ISO

GO term: cellular response to prostaglandin D stimulus
Any process that results in a change in state or activity of a cell (in terms of movement, secretion, enzyme production, gene expression, etc.) as a result of a prostagladin D stimulus.
Identifier: GO:0071799
Parent terms: is a cellular response to prostaglandin stimulus; is a response to prostaglandin D; is a cellular response to alcohol; is a cellular response to ketone
